ZMAT1 (zinc finger matrin-type 1)
Homo sapiens, ChEA3 tissue library, skin

Content: genes co-expressed with the factor in samples of this tissue

Co-expressed genes (300):
ZC3H6, ZFP14, RABGAP1L, SPATA6L, ARHGAP15, FAM221A, ATAD2B, RPS6KA5, KMT2E, SLFN12L, L3MBTL4, N4BP2L1, ATF7IP2, CARD8, EFCAB6, MYB, LRIG2, RP11-504P24.3, CCDC30, TMEM106B, LY75, CYP46A1, ABO, SHPRH, MAP3K1,
CCR6, ZDHHC15, ADAM32, INTU, CFAP69, HYCC2, TPH2, ZNF431, DDHD1, CNTNAP3B, NEBL, GABPB2, SCD5, RP11-749H20.3, KCNV1, FAM153B, UVSSA, TCAF2, TOGARAM2, CDC42SE2, MYLK3, TRAPPC3L, PCMTD1, GLB1L3, ALG13,
FCRL5, CCDC122, CD1E, ZNF273, P2RY14, SMIM14, FBXW7, MARCHF1, CCL28, KANSL1L, NXNL2, GLCCI1, FBXO15, ZC2HC1A, TMEM65, ZNF280D, TAF1, CARF, AP002962.1, TMEM168, ZDHHC21, KMO, SH3BP2, EFHC1, ZNF224,
MBTD1, OR11A1, EPB41L4A, TFDP2, RNF125, CA13, HIPK1, SPTLC3, RORA, FRK, PUS7L, KLF8, ARID1B, SMARCA2, ZSCAN30, ABCA9, POU5F2, ASTN2, TBC1D32, EPS15, ZNF677, RABL2A, SLC16A10, CC2D2B, NFIA,
ETFBKMT, AGO3, HTN1, CCDC169, RNPC3, ADH4, GAN, TMC2, ZNF736, ZNF37A, DMAC2L, N4BP2L2, HOOK3, SLC9C1, ACADL, HACE1, AFF1, ZC3H8, BRWD3, LHFPL5, NHLRC3, TENM1, MIPOL1, USP32P1, CNOT2,
RP11-455G16.1, ANKRD36BP2, CCDC144A, YPEL2, PCF11, CD1A, FYB2, EPPIN, RFX3, ANKRD46, FAM228B, SCN7A, SLC25A30, FAM153A, CPEB2, IRAG2, FAM135A, CHPT1, XAF1, CACNB4, ZBTB25, ASB4, RCOR3, KPNA5, BCL11B,
MAF, SIAH1, TPRG1, SLC71A3P, VPS13B, MCTP2, TRIM22, MAB21L3, NAB1, UNC13C, PIAS2, TPRXL, SRD5A1, PPP1R2, ERBB4, RP11-326L17.1, BTC, PLEKHA1, SRRM1, BCL11A, TECRL, RALYL, DMD, AMY2B, GTF2IP1,
TNFRSF13C, ID4, RPAP2, HLA-DQA1, NEDD4, SULT1B1, BAZ2B, AADACL2, TMEM212, CH507-9B2.9, ZNF471, NFIB, SPP2, PLEKHH2, RPS4XP5, PDCD4, HECA, CEP43, PGAP1, TTC6, CSF2RB, ZNF548, ATP9B, ZNF37BP, SENP7,
SOX6, ALPK1, GBP4, TBC1D8B, DELEC1, CLCN3, SHE, LDHAL6CP, KCNE4, RP1-274L7.4, ODF2L, SCAI, ATF7IP, CLPX, ATP10B, ADAM28, REST, YTHDC2, HTRA4, YTHDC1, ANKRD12, MKRN1, SLC35A3, EIF4E3, DLG2,
ABCA5, VPS36, IQANK1, EYS, CEP126, PPARGC1A, REXO1L1P, ACSM2A, MAP4K5, SPINK9, LINC02898, RP11-304C12.4, IQCF3, CELF2, GRAMD4P3, ADAMTSL3, FAM13C, TMEM182, PREPL, CHRNA7, STARD8, GPR137C, CENPC, SPAG16, SLC15A1,
CARINH, CLEC7A, CSMD3, ABCA13, MCF2L2, POLI, CXCR4, ZBTB18, PCMTD2, FSIP2, ZNF480, POLR1HASP, MANSC1, MTHFD2L, PACRGL, WFDC11, OR4A14P, HTN3, CFAP54, ZNG1F, SZT2, CFLAR, EXOSC6, MS4A6A, AFTPH,
SLC22A3, RGR, DPPA3P2, ARID4B, ARAP2, LRRC8B, PPM1B, ZNF506, UBN2, RABL2B, FGF13, GALC, CPEB3, NOPCHAP1, ZNF154, PPM1L, TULP4, PEX1, ZPBP, SPRY1, ARHGAP12, ADGRG4, RP11-526A4.1, MBNL2, BCO2
